Organism: Caenorhabditis elegans
Source: Alliance of Genome Resources disease annotations
Evidence codes: IEA electronic annotation

Associated genes (4):
- nfm-1 (FERM domain-containing protein): implicated via orthology, IEA based on NF2 (Hsa), Nf2 (Mmu)
- swsn-3 (HMG box domain-containing protein): implicated via orthology, IEA based on SMARCE1 (Hsa)
- pvf-1 (Platelet-derived growth factor (PDGF) family profile domain-containing protein): implicated via orthology, IEA based on PDGFB (Hsa)
- daf-18 (Phosphatidylinositol 3,4,5-trisphosphate 3-phosphatase and dual-specificity protein phosphatase daf-18): implicated via orthology, IEA based on PTEN (Hsa)

Disease: familial meningioma
Identifier: DOID:4586
Parent terms: is a meningioma; is a Hereditary Neoplastic Syndromes
